Disease: nonprogressive cerebellar ataxia with mental retardation
Species: Homo sapiens
Database: Rat Genome Database disease ontology annotations
Description: An autosomal dominant cerebellar ataxia that is characterized by early onset of nonprogressive cerebellar ataxia, developmental delay, intellectual impairment and cerebellar atrophy, and has material basis in autosomal dominant inheritance of mutation in the CAMTA1 gene.
Identifier: DOID:0050998
Synonyms: CAMTA1-related condition; CAMTA1-RELATED DISORDERS; CANPMR; CECBA; CEREBELLAR DYSFUNCTION WITH VARIABLE COGNITIVE AND BEHAVIORAL ABNORMALITIES; NONPROGRESSIVE CEREBELLAR ATAXIA WITH INTELLECTUAL DISABILITY
Parent terms: is a intellectual disability; is a autosomal dominant cerebellar ataxia
Evidence codes: IAGP association of genotype and phenotype

Genes annotated directly (6):
- SLC9A1 (solute carrier family 9 member A1): IAGP from ClinVar PMID:25741868
- NID1 (nidogen 1): IAGP from ClinVar PMID:25741868
- SMYD3 (SET and MYND domain containing 3): IAGP from ClinVar PMID:25741868
- CAMTA1 (calmodulin binding transcription activator 1): IAGP from ClinVar; IAGP from OMIM; IAGP from ClinVar PMID:22693284; 6 more
- PRDM16 (PR/SET domain 16): IAGP from ClinVar PMID:25741868
- CAMTA2 (calmodulin binding transcription activator 2): IAGP from ClinVar PMID:25741868
